SPPL3 (Homo sapiens): relations recorded in curated interaction databases

SPPL3 interacts with ADGRG5 (IntAct/BioGRID) [PMID 28514442, 33961781]; ATP13A3 (BioGRID) [PMID 33961781]; AVPR2 (BioGRID) [PMID 33961781]; C3AR1 (IntAct/BioGRID) [PMID 28514442, 33961781]; C5AR1 (BioGRID) [PMID 33961781]; CCR6 (BioGRID) [PMID 33961781]; CHRNA4 (BioGRID) [PMID 33961781]; CHRNB2 (BioGRID) [PMID 33961781]; CHRND (IntAct/BioGRID) [PMID 28514442, 33961781]; CRELD1 (BioGRID) [PMID 33961781]; DGCR2 (BioGRID) [PMID 33961781]; ELAVL1 (BioGRID) [PMID 19322201]; EMC1 (BioGRID) [PMID 33961781]; FFAR1 (BioGRID) [PMID 33961781]; GPR12 (BioGRID) [PMID 33961781]; GPR17 (BioGRID) [PMID 33961781]; GPR182 (BioGRID) [PMID 33961781]; GPR45 (BioGRID) [PMID 33961781]; HNRNPU (BioGRID) [PMID 33961781]; HTR3A (IntAct/BioGRID) [PMID 28514442, 33961781]; IL2RA (BioGRID) [PMID 33961781]; NIPAL1 (BioGRID) [PMID 33961781]; OPRL1 (BioGRID) [PMID 33961781]; P2RX2 (IntAct/BioGRID) [PMID 28514442, 33961781]; P2RY10 (BioGRID) [PMID 33961781].
SPPL3 interacts with PDCD1 (IntAct/BioGRID) [PMID 28514442, 33961781]; RPL18 (BioGRID) [PMID 33961781]; RPL35A (BioGRID) [PMID 33961781]; RPL7 (BioGRID) [PMID 33961781]; RPL7A (BioGRID) [PMID 33961781]; RPL8 (BioGRID) [PMID 33961781]; SLC15A1 (IntAct/BioGRID) [PMID 28514442, 33961781]; SLC18A1 (IntAct/BioGRID) [PMID 28514442, 33961781]; SLC1A5 (IntAct/BioGRID) [PMID 28514442, 33961781]; SLC22A16 (IntAct/BioGRID) [PMID 28514442, 33961781]; SLC22A4 (BioGRID) [PMID 33961781]; SLC22A9 (BioGRID) [PMID 33961781]; SLC2A12 (IntAct/BioGRID) [PMID 28514442, 33961781]; SLC39A8 (IntAct/BioGRID) [PMID 28514442, 33961781]; SLC5A6 (BioGRID) [PMID 33961781]; SLC6A15 (IntAct/BioGRID) [PMID 28514442, 33961781]; SLC7A14 (BioGRID) [PMID 33961781]; SLC9A8 (BioGRID) [PMID 33961781]; SPPL2B (IntAct/BioGRID) [PMID 28514442, 33961781]; TMED10 (BioGRID) [PMID 35271311]; TMEM231 (BioGRID) [PMID 33961781]; TMEM59 (BioGRID) [PMID 33961781]; TPRA1 (IntAct/BioGRID) [PMID 28514442, 33961781]; TSPAN10 (BioGRID) [PMID 33961781]; TUBA8 (BioGRID) [PMID 33961781].
SPPL3 interacts with UTP11 (BioGRID) [PMID 33961781]; VIPR1 (BioGRID) [PMID 33961781]; YIPF3 (IntAct/BioGRID) [PMID 28514442, 33961781].